GO term: secretory granule lumen
Species: Xenopus laevis
Database: Gene Ontology annotations
Description: The volume enclosed by the membrane of a secretory granule.
Identifier: GO:0034774
Parent terms: is a cytoplasmic vesicle lumen; part of secretory granule
Child terms with annotated genes: chromaffin granule lumen (1)
Aspect: cellular component
Evidence codes: IEA electronic annotation

Genes annotated directly (1):
- pcsk1.S (proprotein convertase subtilisin/kexin type 1 S homeolog): located in, IEA

Further genes annotated to more specific terms (1):
dbh.S
